# Experimental Melanoma

Organism: Mus musculus
Source: Rat Genome Database disease ontology annotations
Evidence codes: IAGP association of genotype and phenotype; IDA direct assay; IEP expression pattern; IMP mutant phenotype; ISO sequence orthology

Experimentally induced tumor that produces MELANIN in animals to provide a model for studying human MELANOMA.

Genes annotated directly (23):
- Acss2 (acyl-CoA synthetase short-chain family member 2): treatment, ISO PMID:27539851
- Ccl20 (C-C motif chemokine ligand 20): treatment, IDA PMID:14500387
- Pxn (paxillin): ISO from CTD PMID:18492274
- Acss1 (acyl-CoA synthetase short-chain family member 1): treatment, ISO PMID:27539851
- Hgf (hepatocyte growth factor): IMP PMID:9823327
- Ctla4 (cytotoxic T-lymphocyte-associated protein 4): treatment, ISO PMID:24041689
- Esr2 (estrogen receptor 2 (beta)): severity, IMP PMID:20354658
- Il2 (interleukin 2): ISO PMID:11884028
- Tert (telomerase reverse transcriptase): treatment, IMP PMID:19903903
- Pdcd1 (programmed cell death 1): treatment, IMP PMID:19208793
- Mc1r (melanocortin 1 receptor): IAGP PMID:20126537
- Ikbkb (inhibitor of kappaB kinase beta): ISO PMID:19276165
- Egr1 (early growth response 1): IEP PMID:19517020
- Il1a (interleukin 1 alpha): treatment, IDA PMID:8061895
- Pten (phosphatase and tensin homolog): ISO from CTD PMID:29179997
- Braf (B-Raf proto-oncogene, serine/threonine kinase): ISO from CTD PMID:29179997
- Kdm1a (lysine (K)-specific demethylase 1A): ISO from CTD PMID:29438700
- Antxr1 (anthrax toxin receptor 1): IMP PMID:19622764 | treatment, ISO PMID:19609240
- Ifnb1 (interferon beta 1, fibroblast): ISO from CTD PMID:16417267
- Il18 (interleukin 18): treatment, IMP PMID:12230493; IMP PMID:17411412
- Kdm4c (lysine (K)-specific demethylase 4C): ISO from CTD PMID:29438700
- Calr (calreticulin): ISO from CTD PMID:16388313
- Il1b (interleukin 1 beta): ISO PMID:1966551

Identifier: DOID:9004118
Synonyms: B16 Melanoma; B16 Melanomas; Cloudman S91 Melanoma; Experimental Melanomas; Harding Passey Melanoma
Parent terms: is a melanoma; is a Experimental Neoplasms
